Organism: Aspergillus nidulans FGSC A4
Source: Gene Ontology annotations
Aspect: biological process
Evidence codes: IMP mutant phenotype

Genes annotated directly (1):
- ANIA_02059 (protein velC): acts upstream of or within, IMP PMID:24587098

Further genes annotated to more specific terms (18):
ANIA_00988, ANIA_01359, ANIA_01661, ANIA_05028, ANIA_06578, ANIA_06749, ANIA_08262, esdC, fhpA, gprD, imeB, laeA, lreA, mpkB, nsdD, ppoA, rcoA, velB

GO term: regulation of sexual sporulation resulting in formation of a cellular spore
Any process that modulates the frequency, rate or extent of the formation of cellular spores derived from the products of meiosis.
Identifier: GO:0043940
Parent terms: is a regulation of sexual sporulation; is a regulation of sporulation resulting in formation of a cellular spore
Regulates: regulates sexual sporulation resulting in formation of a cellular spore
Child terms with annotated genes: regulation of ascospore formation (4); positive regulation of sexual sporulation resulting in formation of a cellular spore (9); negative regulation of sexual sporulation resulting in formation of a cellular spore (8)
